Organism: Homo sapiens
Source: miEAA, GO Annotations indirect mature

microRNAs (791):
hsa-let-7a-5p hsa-let-7b-5p hsa-let-7c-5p hsa-let-7d-5p hsa-let-7e-5p hsa-let-7f-2-3p hsa-let-7f-5p hsa-let-7g-5p hsa-let-7i-5p hsa-miR-1-3p hsa-miR-100-3p hsa-miR-101-3p hsa-miR-103a-3p hsa-miR-105-5p hsa-miR-106a-5p hsa-miR-106b-5p hsa-miR-107 hsa-miR-1184 hsa-miR-1185-1-3p hsa-miR-1185-2-3p hsa-miR-1193 hsa-miR-1200 hsa-miR-1202 hsa-miR-1205 hsa-miR-122-3p
hsa-miR-122-5p hsa-miR-1224-3p hsa-miR-1227-3p hsa-miR-1228-3p hsa-miR-1229-3p hsa-miR-122b-5p hsa-miR-1231 hsa-miR-1233-5p hsa-miR-1236-3p hsa-miR-124-3p hsa-miR-124-5p hsa-miR-1249-5p hsa-miR-1250-3p hsa-miR-1252-3p hsa-miR-1255b-2-3p hsa-miR-1257 hsa-miR-125b-2-3p hsa-miR-125b-5p hsa-miR-126-5p hsa-miR-1260a hsa-miR-1260b hsa-miR-1263 hsa-miR-1264 hsa-miR-1266-3p hsa-miR-1267
hsa-miR-1271-3p hsa-miR-1272 hsa-miR-1273h-5p hsa-miR-128-3p hsa-miR-1285-5p hsa-miR-1286 hsa-miR-1288-5p hsa-miR-129-5p hsa-miR-1292-3p hsa-miR-1301-3p hsa-miR-1304-3p hsa-miR-1306-5p hsa-miR-1307-3p hsa-miR-130a-3p hsa-miR-130b-3p hsa-miR-130b-5p hsa-miR-1321 hsa-miR-134-3p hsa-miR-138-2-3p hsa-miR-139-5p hsa-miR-140-3p hsa-miR-142-3p hsa-miR-143-5p hsa-miR-144-3p hsa-miR-1468-3p
hsa-miR-147a hsa-miR-148a-3p hsa-miR-148a-5p hsa-miR-148b-3p hsa-miR-149-3p hsa-miR-149-5p hsa-miR-150-3p hsa-miR-150-5p hsa-miR-151a-3p hsa-miR-152-3p hsa-miR-153-5p hsa-miR-1537-5p hsa-miR-155-3p hsa-miR-155-5p hsa-miR-15a-5p hsa-miR-15b-5p hsa-miR-16-5p hsa-miR-17-3p hsa-miR-17-5p hsa-miR-1827 hsa-miR-185-3p hsa-miR-185-5p hsa-miR-186-3p hsa-miR-186-5p hsa-miR-188-5p
hsa-miR-18a-5p hsa-miR-18b-5p hsa-miR-1908-5p hsa-miR-1910-3p hsa-miR-1915-3p hsa-miR-192-3p hsa-miR-192-5p hsa-miR-193b-3p hsa-miR-195-5p hsa-miR-1976 hsa-miR-199a-3p hsa-miR-199b-3p hsa-miR-19a-3p hsa-miR-19a-5p hsa-miR-19b-1-5p hsa-miR-19b-2-5p hsa-miR-19b-3p hsa-miR-200b-3p hsa-miR-200c-3p hsa-miR-202-3p hsa-miR-203a-3p hsa-miR-203a-5p hsa-miR-204-5p hsa-miR-205-5p hsa-miR-2052
hsa-miR-206 hsa-miR-208a-5p hsa-miR-208b-5p hsa-miR-20a-5p hsa-miR-20b-3p hsa-miR-20b-5p hsa-miR-21-5p hsa-miR-210-3p hsa-miR-211-5p hsa-miR-2115-3p hsa-miR-2117 hsa-miR-212-5p hsa-miR-214-3p hsa-miR-214-5p hsa-miR-215-5p hsa-miR-216a-5p hsa-miR-216b-3p hsa-miR-218-5p hsa-miR-219a-2-3p hsa-miR-219b-3p hsa-miR-221-5p hsa-miR-222-5p hsa-miR-2355-5p hsa-miR-2392 hsa-miR-24-3p
hsa-miR-25-3p hsa-miR-25-5p hsa-miR-2682-3p hsa-miR-26a-1-3p hsa-miR-26a-2-3p hsa-miR-26a-5p hsa-miR-26b-5p hsa-miR-27a-3p hsa-miR-27a-5p hsa-miR-27b-3p hsa-miR-27b-5p hsa-miR-296-5p hsa-miR-299-5p hsa-miR-29a-3p hsa-miR-29b-2-5p hsa-miR-301a-3p hsa-miR-301b-3p hsa-miR-302a-3p hsa-miR-302b-3p hsa-miR-302b-5p hsa-miR-302c-3p hsa-miR-302d-3p hsa-miR-302d-5p hsa-miR-302e hsa-miR-302f
hsa-miR-3064-3p hsa-miR-3065-3p hsa-miR-30a-3p hsa-miR-30a-5p hsa-miR-30b-3p hsa-miR-30b-5p hsa-miR-30c-1-3p hsa-miR-30c-2-3p hsa-miR-30c-5p hsa-miR-30d-3p hsa-miR-30d-5p hsa-miR-30e-3p hsa-miR-30e-5p hsa-miR-3122 hsa-miR-3123 hsa-miR-3124-3p hsa-miR-3125 hsa-miR-3129-5p hsa-miR-3133 hsa-miR-3135b hsa-miR-3137 hsa-miR-3141 hsa-miR-3150a-5p hsa-miR-3150b-3p hsa-miR-3150b-5p
hsa-miR-3156-5p hsa-miR-3158-5p hsa-miR-3159 hsa-miR-3163 hsa-miR-3170 hsa-miR-3173-3p hsa-miR-3175 hsa-miR-3176 hsa-miR-3180 hsa-miR-3180-3p hsa-miR-3180-5p hsa-miR-3184-5p hsa-miR-3187-3p hsa-miR-3192-5p hsa-miR-3194-3p hsa-miR-3196 hsa-miR-32-5p hsa-miR-320a-3p hsa-miR-324-3p hsa-miR-324-5p hsa-miR-329-3p hsa-miR-330-3p hsa-miR-331-3p hsa-miR-335-3p hsa-miR-335-5p
hsa-miR-338-3p hsa-miR-33a-3p hsa-miR-33a-5p hsa-miR-33b-3p hsa-miR-33b-5p hsa-miR-342-3p hsa-miR-342-5p hsa-miR-346 hsa-miR-34a-5p hsa-miR-3609 hsa-miR-361-3p hsa-miR-361-5p hsa-miR-3612 hsa-miR-3613-3p hsa-miR-3614-5p hsa-miR-3615 hsa-miR-3617-3p hsa-miR-3619-5p hsa-miR-362-3p hsa-miR-362-5p hsa-miR-3620-3p hsa-miR-3621 hsa-miR-3622a-5p hsa-miR-3622b-5p hsa-miR-3646
hsa-miR-3652 hsa-miR-3663-3p hsa-miR-3664-3p hsa-miR-3666 hsa-miR-3667-3p hsa-miR-367-5p hsa-miR-3670 hsa-miR-3671 hsa-miR-3672 hsa-miR-3677-3p hsa-miR-3685 hsa-miR-3689a-3p hsa-miR-3689b-3p hsa-miR-3689c hsa-miR-3689d hsa-miR-369-3p hsa-miR-3691-3p hsa-miR-3692-3p hsa-miR-370-3p hsa-miR-3714 hsa-miR-372-3p hsa-miR-373-3p hsa-miR-374a-3p hsa-miR-374a-5p hsa-miR-374b-3p
hsa-miR-374b-5p hsa-miR-374c-3p hsa-miR-375-3p hsa-miR-377-3p hsa-miR-377-5p hsa-miR-378a-3p hsa-miR-378j hsa-miR-382-3p hsa-miR-382-5p hsa-miR-383-3p hsa-miR-3907 hsa-miR-3911 hsa-miR-3913-5p hsa-miR-3916 hsa-miR-3918 hsa-miR-3925-5p hsa-miR-3928-3p hsa-miR-3929 hsa-miR-3935 hsa-miR-3941 hsa-miR-3944-5p hsa-miR-3972 hsa-miR-3976 hsa-miR-3977 hsa-miR-410-3p
hsa-miR-411-5p hsa-miR-412-3p hsa-miR-423-5p hsa-miR-424-5p hsa-miR-4252 hsa-miR-4255 hsa-miR-4263 hsa-miR-4267 hsa-miR-4269 hsa-miR-4270 hsa-miR-4273 hsa-miR-4277 hsa-miR-4279 hsa-miR-4284 hsa-miR-4288 hsa-miR-429 hsa-miR-4291 hsa-miR-4292 hsa-miR-4294 hsa-miR-4295 hsa-miR-4300 hsa-miR-4306 hsa-miR-4307 hsa-miR-4308 hsa-miR-431-5p
hsa-miR-4311 hsa-miR-4312 hsa-miR-4320 hsa-miR-4324 hsa-miR-4330 hsa-miR-4418 hsa-miR-4422 hsa-miR-4423-5p hsa-miR-4428 hsa-miR-4430 hsa-miR-4433a-3p hsa-miR-4435 hsa-miR-4436b-5p hsa-miR-4438 hsa-miR-4441 hsa-miR-4445-3p hsa-miR-4445-5p hsa-miR-4446-5p hsa-miR-4448 hsa-miR-4455 hsa-miR-4457 hsa-miR-4458 hsa-miR-4462 hsa-miR-4468 hsa-miR-4474-3p
hsa-miR-4477a hsa-miR-4478 hsa-miR-4480 hsa-miR-4481 hsa-miR-4482-3p hsa-miR-4485-5p hsa-miR-4487 hsa-miR-4492 hsa-miR-4498 hsa-miR-449b-3p hsa-miR-4500 hsa-miR-4508 hsa-miR-450a-1-3p hsa-miR-4511 hsa-miR-4514 hsa-miR-4524a-3p hsa-miR-4524a-5p hsa-miR-4524b-3p hsa-miR-4524b-5p hsa-miR-4530 hsa-miR-454-3p hsa-miR-455-3p hsa-miR-4643 hsa-miR-4644 hsa-miR-4649-3p
hsa-miR-4651 hsa-miR-466 hsa-miR-4662a-3p hsa-miR-4663 hsa-miR-4664-5p hsa-miR-4668-5p hsa-miR-4671-5p hsa-miR-4672 hsa-miR-4677-5p hsa-miR-4678 hsa-miR-4682 hsa-miR-4684-5p hsa-miR-4685-5p hsa-miR-4687-3p hsa-miR-4688 hsa-miR-4689 hsa-miR-4691-3p hsa-miR-4691-5p hsa-miR-4692 hsa-miR-4693-3p hsa-miR-4695-5p hsa-miR-4697-3p hsa-miR-4699-3p hsa-miR-4701-5p hsa-miR-4706
hsa-miR-4708-3p hsa-miR-4710 hsa-miR-4715-3p hsa-miR-4718 hsa-miR-4719 hsa-miR-4720-5p hsa-miR-4722-3p hsa-miR-4722-5p hsa-miR-4723-5p hsa-miR-4724-5p hsa-miR-4726-3p hsa-miR-4728-5p hsa-miR-4731-3p hsa-miR-4731-5p hsa-miR-4732-5p hsa-miR-4734 hsa-miR-4735-3p hsa-miR-4739 hsa-miR-4740-3p hsa-miR-4745-5p hsa-miR-4749-5p hsa-miR-4753-3p hsa-miR-4755-3p hsa-miR-4755-5p hsa-miR-4756-5p
hsa-miR-4757-5p hsa-miR-4762-5p hsa-miR-4764-5p hsa-miR-4766-5p hsa-miR-4768-3p hsa-miR-4768-5p hsa-miR-4772-3p hsa-miR-4775 hsa-miR-4776-3p hsa-miR-4779 hsa-miR-4780 hsa-miR-4781-3p hsa-miR-4781-5p hsa-miR-4783-5p hsa-miR-4784 hsa-miR-4786-5p hsa-miR-4789-3p hsa-miR-4789-5p hsa-miR-4793-3p hsa-miR-4796-3p hsa-miR-4799-3p hsa-miR-4799-5p hsa-miR-4801 hsa-miR-483-5p hsa-miR-484
hsa-miR-485-3p hsa-miR-485-5p hsa-miR-488-3p hsa-miR-490-3p hsa-miR-493-3p hsa-miR-497-5p hsa-miR-498-5p hsa-miR-4999-5p hsa-miR-499a-3p hsa-miR-499b-3p hsa-miR-5001-5p hsa-miR-5003-3p hsa-miR-5004-3p hsa-miR-5006-3p hsa-miR-5006-5p hsa-miR-5008-5p hsa-miR-500a-5p hsa-miR-500b-3p hsa-miR-500b-5p hsa-miR-503-5p hsa-miR-504-3p hsa-miR-504-5p hsa-miR-5047 hsa-miR-505-3p hsa-miR-508-3p
hsa-miR-5087 hsa-miR-5089-5p hsa-miR-509-3-5p hsa-miR-509-5p hsa-miR-5094 hsa-miR-510-5p hsa-miR-512-3p hsa-miR-512-5p hsa-miR-513b-3p hsa-miR-513b-5p hsa-miR-513c-5p hsa-miR-514b-5p hsa-miR-515-3p hsa-miR-515-5p hsa-miR-516a-5p hsa-miR-5191 hsa-miR-5192 hsa-miR-5193 hsa-miR-519a-3p hsa-miR-519b-3p hsa-miR-519c-3p hsa-miR-519d-3p hsa-miR-519d-5p hsa-miR-519e-3p hsa-miR-519e-5p
hsa-miR-520a-3p hsa-miR-520b-3p hsa-miR-520c-3p hsa-miR-520d-3p hsa-miR-520d-5p hsa-miR-520e-3p hsa-miR-520g-3p hsa-miR-520h hsa-miR-524-5p hsa-miR-526b-3p hsa-miR-532-3p hsa-miR-539-3p hsa-miR-543 hsa-miR-544a hsa-miR-544b hsa-miR-545-5p hsa-miR-548ac hsa-miR-548ae-3p hsa-miR-548ah-3p hsa-miR-548ah-5p hsa-miR-548aj-3p hsa-miR-548aj-5p hsa-miR-548al hsa-miR-548am-3p hsa-miR-548aq-3p
hsa-miR-548at-5p hsa-miR-548av-5p hsa-miR-548aw hsa-miR-548az-5p hsa-miR-548b-3p hsa-miR-548bb-3p hsa-miR-548c-3p hsa-miR-548d-3p hsa-miR-548e-5p hsa-miR-548f-5p hsa-miR-548g-5p hsa-miR-548h-3p hsa-miR-548j-3p hsa-miR-548k hsa-miR-548n hsa-miR-548s hsa-miR-548t-5p hsa-miR-548x-3p hsa-miR-548x-5p hsa-miR-548z hsa-miR-550a-3-5p hsa-miR-550a-5p hsa-miR-556-5p hsa-miR-5571-5p hsa-miR-5572
hsa-miR-5579-3p hsa-miR-5582-5p hsa-miR-5588-5p hsa-miR-5589-5p hsa-miR-5591-5p hsa-miR-561-3p hsa-miR-567 hsa-miR-5681a hsa-miR-5683 hsa-miR-5690 hsa-miR-5691 hsa-miR-5692b hsa-miR-5692c hsa-miR-5695 hsa-miR-5698 hsa-miR-570-3p hsa-miR-574-5p hsa-miR-576-3p hsa-miR-576-5p hsa-miR-578 hsa-miR-583 hsa-miR-584-3p hsa-miR-588 hsa-miR-590-3p hsa-miR-597-3p
hsa-miR-600 hsa-miR-601 hsa-miR-603 hsa-miR-604 hsa-miR-605-3p hsa-miR-605-5p hsa-miR-607 hsa-miR-608 hsa-miR-6083 hsa-miR-6086 hsa-miR-609 hsa-miR-6090 hsa-miR-6125 hsa-miR-613 hsa-miR-615-3p hsa-miR-619-5p hsa-miR-623 hsa-miR-627-3p hsa-miR-628-5p hsa-miR-632 hsa-miR-634 hsa-miR-636 hsa-miR-642b-5p hsa-miR-644a hsa-miR-645
hsa-miR-646 hsa-miR-647 hsa-miR-6499-3p hsa-miR-650 hsa-miR-6500-3p hsa-miR-6501-5p hsa-miR-6504-3p hsa-miR-6506-5p hsa-miR-6509-3p hsa-miR-6511a-3p hsa-miR-6511a-5p hsa-miR-6511b-3p hsa-miR-6513-5p hsa-miR-6514-3p hsa-miR-6516-3p hsa-miR-6516-5p hsa-miR-655-5p hsa-miR-658 hsa-miR-659-3p hsa-miR-660-3p hsa-miR-663a hsa-miR-665 hsa-miR-670-3p hsa-miR-670-5p hsa-miR-6715b-5p
hsa-miR-6726-5p hsa-miR-6727-3p hsa-miR-6730-5p hsa-miR-6731-3p hsa-miR-6731-5p hsa-miR-6734-3p hsa-miR-6736-3p hsa-miR-6737-5p hsa-miR-6739-3p hsa-miR-6743-5p hsa-miR-6744-3p hsa-miR-6746-5p hsa-miR-6747-3p hsa-miR-6747-5p hsa-miR-6748-5p hsa-miR-6749-3p hsa-miR-6750-3p hsa-miR-6752-3p hsa-miR-6753-5p hsa-miR-6754-5p hsa-miR-6757-5p hsa-miR-6759-5p hsa-miR-6762-3p hsa-miR-6764-5p hsa-miR-6767-3p
hsa-miR-6771-3p hsa-miR-6771-5p hsa-miR-6772-5p hsa-miR-6778-3p hsa-miR-6778-5p hsa-miR-6779-5p hsa-miR-6780a-5p hsa-miR-6780b-3p hsa-miR-6781-3p hsa-miR-6784-3p hsa-miR-6785-5p hsa-miR-6787-3p hsa-miR-6787-5p hsa-miR-6788-5p hsa-miR-6790-3p hsa-miR-6791-3p hsa-miR-6791-5p hsa-miR-6792-3p hsa-miR-6793-3p hsa-miR-6793-5p hsa-miR-6795-3p hsa-miR-6797-5p hsa-miR-6798-5p hsa-miR-6799-5p hsa-miR-6802-5p
hsa-miR-6804-5p hsa-miR-6805-3p hsa-miR-6807-5p hsa-miR-6808-5p hsa-miR-6809-3p hsa-miR-6809-5p hsa-miR-6811-3p hsa-miR-6812-5p hsa-miR-6815-5p hsa-miR-6816-5p hsa-miR-6817-3p hsa-miR-6818-5p hsa-miR-6819-3p hsa-miR-6819-5p hsa-miR-6821-3p hsa-miR-6825-5p hsa-miR-6826-3p hsa-miR-6827-5p hsa-miR-6828-3p hsa-miR-6829-3p hsa-miR-6832-3p hsa-miR-6832-5p hsa-miR-6833-3p hsa-miR-6836-3p hsa-miR-6837-5p
hsa-miR-6838-5p hsa-miR-6839-5p hsa-miR-6840-3p hsa-miR-6842-3p hsa-miR-6843-3p hsa-miR-6848-3p hsa-miR-6851-5p hsa-miR-6855-5p hsa-miR-6856-3p hsa-miR-6858-5p hsa-miR-6859-5p hsa-miR-6862-3p hsa-miR-6864-3p hsa-miR-6865-5p hsa-miR-6866-3p hsa-miR-6867-5p hsa-miR-6869-5p hsa-miR-6870-5p hsa-miR-6871-5p hsa-miR-6873-3p hsa-miR-6877-3p hsa-miR-6878-3p hsa-miR-6883-5p hsa-miR-6884-3p hsa-miR-6884-5p
hsa-miR-6887-3p hsa-miR-6888-5p hsa-miR-6891-5p hsa-miR-6893-3p hsa-miR-6893-5p hsa-miR-7-5p hsa-miR-7106-3p hsa-miR-7106-5p hsa-miR-7109-3p hsa-miR-711 hsa-miR-7110-3p hsa-miR-7111-5p hsa-miR-7113-3p hsa-miR-7113-5p hsa-miR-7151-3p hsa-miR-7152-5p hsa-miR-7156-3p hsa-miR-7156-5p hsa-miR-7160-3p hsa-miR-7160-5p hsa-miR-7161-3p hsa-miR-7162-3p hsa-miR-744-3p hsa-miR-744-5p hsa-miR-761
hsa-miR-762 hsa-miR-765 hsa-miR-767-3p hsa-miR-7702 hsa-miR-7847-3p hsa-miR-7851-3p hsa-miR-7853-5p hsa-miR-7854-3p hsa-miR-7855-5p hsa-miR-7974 hsa-miR-7977 hsa-miR-8054 hsa-miR-8055 hsa-miR-8057 hsa-miR-8064 hsa-miR-8066 hsa-miR-8068 hsa-miR-8073 hsa-miR-8077 hsa-miR-8078 hsa-miR-8084 hsa-miR-8085 hsa-miR-8485 hsa-miR-873-5p hsa-miR-874-5p
hsa-miR-877-3p hsa-miR-877-5p hsa-miR-887-5p hsa-miR-890 hsa-miR-9-5p hsa-miR-920 hsa-miR-922 hsa-miR-924 hsa-miR-92a-1-5p hsa-miR-92a-3p hsa-miR-92b-3p hsa-miR-93-5p hsa-miR-936 hsa-miR-940 hsa-miR-944 hsa-miR-98-5p

microRNA set: syntaxin binding (GO:0019905)
